Set: protein-DNA complex assembly
Species: Homo sapiens
Database: Harmonizome dataset GO Biological Process Annotations 2023
Description: The aggregation, arrangement and bonding together of proteins and DNA molecules to form a protein-DNA complex. (Gene Ontology, GO_0065004)
Link: http://amigo.geneontology.org/amigo/term/GO_0065004
Set type: biological process
Association: gene-biological process associations from curated gene annotations
Measurement: association by literature curation

Genes (60):
GTF2H5, CHAF1B, TCF4, RAD51, GRWD1, BRD2, CABIN1, H2BC9, H2BC17, H2BC13, UBN1, DMC1, NAP1L1, POLE3, SOX9, ATRX, ANP32B, RBBP4, H3C1, CENPV, SSRP1, SMARCA5, KAT6B, NAP1L4, H3-3A,
PADI4, H2AB1, H2BC3, RSF1, H2BC1, H2AB3, DAXX, BAZ1A, MACROH2A1, HAT1, NAP1L2, NASP, H2BC14, H2BC15, ASF1A, ASF1B, H2AX, H3C14, H2BC11, DNAJC9, H2BC8, H4C7, HIRA, NAA60, NPM1,
NAP1L3, HMGB2, H3-4, SUPT16H, H2BC21, CHRAC1, H4C9, SART3, CHAF1A, SPTY2D1
